Organism: Caenorhabditis elegans
Source: WormEnrichr library GO Cellular Component GeneRIF Predicted zscore
Set type: genes predicted for the term from their co-expression with genes already linked to it

Genes (200):
acr-14, aexr-1, apt-9, aptf-1, arl-3, arrd-15, ast-1, bbs-1, bbs-2, bbs-4, bbs-8, bbs-9, bro-1, bus-12, bus-17, bus-18, C03A3.1, C03C10.5, C06C3.4, C06E7.88, C07A12.18, C11H1.7, C15C7.4, C23G10.10, C27A2.8,
C29A12.6, C35A5.11, C49F5.13, C50B8.4, C56G2.4, calf-1, ceh-22, ceh-24, ceh-31, ceh-57, ces-1, cha-1, che-13, che-2, cka-2, clh-2, clhm-1, cmk-1, cpna-5, cutl-10, cutl-13, cutl-26, cutl-9, daf-10, daf-19,
dbd-6, dhhc-11, dma-1, dsl-6, dyf-1, dyf-13, dyf-18, dylt-2, E04F6.10, egl-38, ehn-3, ets-5, eyg-1, F07A5.4, F10E7.9, F11C1.7, F13E9.11, F26E4.3, F28E10.1, F31E3.12, F32D1.3, F33H2.8, F46G11.6, F52B10.3, F53C3.5,
F53G12.4, F54E2.2, F59B2.9, flp-1, frpr-9, gbb-2, glc-3, glr-8, gogo-1, gpr-158, H10D18.1, H23L24.1, hda-11, hhat-1, hlh-13, hlh-32, hot-6, ift-139, ift-20, ifta-2, inpp-1, islo-1, jnk-1, K02E10.4, K02E10.6,
K02F2.5, K07C11.10, kcnl-3, kvs-2, lad-2, lgc-20, lgc-28, lgc-38, lgc-4, lgc-57, lim-4, lim-7, lin-11, lntl-1, lron-6, M03F4.6, madd-4, mec-3, mec-7, mks-3, mksr-1, mksr-2, mls-1, nmgp-1, nphp-1,
npr-18, nspg-5, nssp-25, osm-12, osm-5, pag-3, prdm-14, R01H2.8, R07E5.17, R11F4.2, rgs-3, ric-19, rig-5, scpl-3, ser-2, sfrp-1, sgca-1, sgn-1, shw-1, slc-17.1, snet-1, sol-1, srd-32, sre-23, srh-25,
srsy-2, stn-2, sto-2, str-6, syd-1, syd-9, T10G3.8, T27A10.2, tctn-1, tmem-218, tmem-231, tsp-7, twf-2, twk-17, twk-35, tyra-3, ugt-56, ugt-59, unc-14, unc-2, unc-24, unc-25, unc-3, unc-30, unc-86,
ven-1, vps-25, xbx-1, Y102A11A.9, Y105E8A.34, Y116A8C.3, Y23H5B.8, Y40A1A.3, Y41D4B.6, Y45F10B.59, Y47G6A.32, Y51H7C.12, Y71F9AR.2, Y73F8A.5, Y9C2UA.1, ZC168.2, ZC449.2, zchc-1A, zig-8, ZK1225.1, ZK792.7, ZK813.5, ZK813.6, zmp-5, znf-474

Set: ionotropic glutamate receptor complex (GO:0008328)
